# somatic ring canal

Organism: Drosophila melanogaster
Source: Gene Ontology annotations
Aspect: cellular component
Evidence codes: IDA direct assay

A stable intercellular bridge between somatic cells. Examples include the intercellular bridges between ovarian follicle cells in insects and between imaginal disc cells in insects.

Genes annotated directly (2):
- pav (pavarotti): located in, IDA PMID:22135360
- vsg (visgun): located in, IDA PMID:22135360

Identifier: GO:0098549
Parent terms: is a intercellular bridge
